# ZBTB6

Organism: Homo sapiens
Source: miEAA, miRTarBase mature

microRNAs (23):
- hsa-miR-17-5p
- hsa-miR-215-5p
- hsa-miR-4490
- hsa-miR-4773
- hsa-miR-1-3p
- hsa-miR-196a-5p
- hsa-miR-6866-3p
- hsa-miR-548m
- hsa-miR-4650-3p
- hsa-miR-106b-5p
- hsa-miR-6831-5p
- hsa-miR-6758-3p
- hsa-miR-192-5p
- hsa-miR-3927-3p
- hsa-miR-519d-3p
- hsa-miR-4308
- hsa-miR-124-3p
- hsa-miR-20a-5p
- hsa-miR-6791-5p
- hsa-miR-93-5p
- hsa-miR-20b-5p
- hsa-miR-188-5p
- hsa-miR-4292
